AKAP8 (Homo sapiens): relations recorded in curated interaction databases

AKAP8 interacts with AKAP8L (IntAct) [PMID 16980585]; AMY1A (BioGRID/HPRD) [PMID 12414807]; AMY1B (BioGRID/HPRD) [PMID 12414807]; AMY1C (BioGRID/HPRD) [PMID 12414807]; APOBEC3B (BioGRID) [PMID 34004371]; ARAF (BioGRID) [PMID 29777862]; ARL4D (BioGRID) [PMID 35844135]; ARL8B (BioGRID) [PMID 35844135]; ARMC5 (BioGRID) [PMID 35687106]; ASH2L (IntAct/DIP) [PMID 23995757]; ATF1 (BioGRID) [PMID 29884807, 35271311]; AURKA (BioGRID) [PMID 32989298]; AURKB (IntAct) [PMID 16980585]; B2M (IntAct) [PMID 28169297]; BAP1 (BioGRID) [PMID 35446349]; BARD1 (BioGRID) [PMID 22990118]; BMI1 (BioGRID) [PMID 24457600]; BPTF (DIP) [PMID 23995757]; BRCA1 (BioGRID) [PMID 26831064]; BRD1 (BioGRID) [PMID 31753913]; BRPF3 (BioGRID) [PMID 31753913]; BTRC (BioGRID) [PMID 36199071]; C17orf49 (DIP) [PMID 23995757]; CAND1 (IntAct/BioGRID) [PMID 21145461]; CASP3 (IntAct/HPRD) [PMID 16227597].
AKAP8 interacts with CAVIN1 (BioGRID) [PMID 35831314]; CCDC8 (BioGRID) [PMID 24711643]; CCND1 (IntAct/BioGRID/HPRD) [PMID 14641107, 21654808]; CCND2 (BioGRID/HPRD) [PMID 14641107]; CCND3 (BioGRID/HPRD) [PMID 14641107]; CCNF (BioGRID) [PMID 36114006]; CCT2 (IntAct) [PMID 16980585]; CD74 (IntAct/BioGRID) [PMID 30833792]; CDC5L (IntAct/BioGRID) [PMID 20467437]; CECR2 (BioGRID) [PMID 31753913]; CFTR (IntAct) [PMID 36012204]; CHD3 (BioGRID) [PMID 28977666]; CHD4 (BioGRID) [PMID 28977666]; CLEC11A (BioGRID) [PMID 26186194, 33961781]; CLEC16A (BioGRID) [PMID 36538041]; COL1A1 (HPRD) [PMID 12149247]; COPS5 (IntAct/BioGRID) [PMID 21145461]; CPSF6 (BioGRID) [PMID 35271311]; CRY2 (BioGRID) [PMID 25756610]; CSNK2A1 (IntAct/BioGRID) [PMID 22113938]; CUL3 (IntAct/BioGRID) [PMID 21145461, 35563538]; CXXC1 (DIP) [PMID 23995757]; DCAF4 (BioGRID) [PMID 37689310]; DDX21 (BioGRID) [PMID 35271311]; DDX5 (BioGRID/HPRD) [PMID 11279182].
AKAP8 interacts with DHX40 (BioGRID) [PMID 34079125]; DNAJB8 (BioGRID) [PMID 33957083]; DNAJC11 (BioGRID) [PMID 33957083]; DOT1L (BioGRID) [PMID 35850772]; DPY30 (IntAct/DIP) [PMID 23995757]; DTX2 (BioGRID) [PMID 35198878]; E2F3 (IntAct) [PMID 22157815]; E2F4 (BioGRID) [PMID 35253629]; EEF1B2 (BioGRID) [PMID 26344197]; EEF1D (BioGRID) [PMID 26344197]; ELAVL1 (BioGRID) [PMID 19322201]; EMSY (BioGRID) [PMID 26841866]; EP300 (BioGRID) [PMID 33742100]; ESR1 (IntAct/BioGRID) [PMID 21182205, 31527615, 33731348]; ESR2 (IntAct/BioGRID) [PMID 21182203, 29509190]; EWSR1 (BioGRID) [PMID 24999758, 29884807]; EZH2 (BioGRID) [PMID 24457600]; FAM20C (BioGRID) [PMID 32149426]; FBXO32 (BioGRID) [PMID 33462405]; FBXW11 (BioGRID) [PMID 25515538]; FGF11 (BioGRID) [PMID 28027390]; FLII (IntAct/BioGRID) [PMID 30021884]; FN1 (HPRD) [PMID 12149247]; FOXA3 (IntAct/BioGRID) [PMID 25609649]; FOXC2 (IntAct/BioGRID) [PMID 25609649].
AKAP8 interacts with FOXE1 (IntAct/BioGRID) [PMID 25609649]; FOXG1 (IntAct/BioGRID) [PMID 25609649]; FOXJ2 (IntAct/BioGRID) [PMID 25609649]; FOXP3 (IntAct/BioGRID) [PMID 25609649]; FOXS1 (IntAct/BioGRID) [PMID 25609649]; FUS (BioGRID) [PMID 29884807, 35271311]; FZR1 (BioGRID) [PMID 33306668]; GATA1 (IntAct/BioGRID) [PMID 35140242]; GATA3 (IntAct/BioGRID) [PMID 35140242]; GLDC (BioGRID) [PMID 34244482]; H4C1 (BioGRID) [PMID 30804502]; H4C11 (BioGRID) [PMID 30804502]; H4C12 (BioGRID) [PMID 30804502]; H4C13 (BioGRID) [PMID 30804502]; H4C14 (BioGRID) [PMID 30804502]; H4C15 (BioGRID) [PMID 30804502]; H4C16 (BioGRID) [PMID 30804502]; H4C2 (BioGRID) [PMID 30804502]; H4C3 (BioGRID) [PMID 30804502]; H4C4 (BioGRID) [PMID 30804502]; H4C5 (BioGRID) [PMID 30804502]; H4C6 (BioGRID) [PMID 30804502]; H4C8 (BioGRID) [PMID 30804502]; H4C9 (BioGRID) [PMID 30804502]; HCFC1 (DIP) [PMID 23995757].
AKAP8 interacts with HDAC11 (IntAct/BioGRID) [PMID 23752268]; HDAC3 (IntAct) [PMID 16980585]; HDLBP (BioGRID) [PMID 36244648]; HIPK4 (IntAct/BioGRID) [PMID 23602568]; HMGXB4 (DIP) [PMID 23995757]; HNRNPA1 (IntAct/BioGRID) [PMID 22446626, 25324306, 34079125]; HNRNPH1 (BioGRID) [PMID 26760575, 35271311]; HSCB (IntAct/BioGRID) [PMID 28380382]; HSPB1 (BioGRID) [PMID 30669930]; ILK (IntAct/BioGRID) [PMID 25852190]; ITFG1 (BioGRID) [PMID 25437307]; KDM6B (BioGRID) [PMID 30224337]; KIF14 (BioGRID) [PMID 31586073]; KIF20A (BioGRID) [PMID 31586073]; KLF15 (IntAct/BioGRID) [PMID 35140242]; KLF16 (IntAct/BioGRID) [PMID 35140242]; KLF8 (IntAct/BioGRID) [PMID 35140242]; KMT2A (IntAct/DIP) [PMID 23995757]; KMT2B (IntAct/DIP) [PMID 23995757]; L3MBTL1 (IntAct/BioGRID) [PMID 27705803]; LAMA1 (HPRD) [PMID 12149247]; LIN28A (IntAct) [PMID 34816099]; LMBR1L (BioGRID) [PMID 31073040]; LRRK2 (IntAct/BioGRID) [PMID 17400507]; LRWD1 (BioGRID) [PMID 31160578].
AKAP8 interacts with MATR3 (IntAct/BioGRID) [PMID 26496610, 29884807]; MAU2 (BioGRID) [PMID 31010829]; MCM2 (IntAct/BioGRID/HPRD) [PMID 12740381]; MECOM (BioGRID) [PMID 30462309]; MEN1 (BioGRID) [PMID 35850772]; MKRN1 (BioGRID) [PMID 31640799]; MRPS31 (BioGRID) [PMID 35831314]; MTA2 (DIP) [PMID 23995757]; MYC (IntAct/BioGRID) [PMID 17314511, 21150319, 30415952, 36424410]; MYCBP (IntAct/BioGRID) [PMID 12740381, 33961781]; MYCN (BioGRID) [PMID 35013218]; MYO1E (BioGRID) [PMID 35831314]; NAGK (BioGRID) [PMID 33961781]; NBEAL2 (IntAct) [PMID 29187380]; NCAPD2 (IntAct) [PMID 10791967]; NCOR1 (IntAct) [PMID 16980585]; NCOR2 (IntAct) [PMID 16980585]; NIPBL (BioGRID) [PMID 31010829]; NR4A1 (BioGRID) [PMID 33087562]; NUP35 (BioGRID) [PMID 32344865]; NXF1 (BioGRID) [PMID 22658674]; OASL (IntAct/BioGRID) [PMID 30833792]; PAK4 (IntAct) [PMID 29100370]; PASK (BioGRID) [PMID 35271311]; PDS5A (BioGRID) [PMID 31010829].
AKAP8 interacts with PIGT (BioGRID) [PMID 33961781]; PLEKHA4 (BioGRID) [PMID 31091453]; PPEF1 (IntAct/BioGRID) [PMID 28330616]; PRC1 (BioGRID) [PMID 31586073]; PRDM16 (BioGRID) [PMID 30462309]; PRKACA (BioGRID) [PMID 35271311]; PRKACB (BioGRID) [PMID 34244791]; PRKAR2A (IntAct/BioGRID/HPRD) [PMID 9473338, 10601332, 11591814]; PRKN (BioGRID) [PMID 35509820]; PRMT1 (BioGRID) [PMID 34728620]; PTPN21 (BioGRID) [PMID 28675297]; PYHIN1 (BioGRID) [PMID 28077445]; RAF1 (BioGRID) [PMID 36244648]; RBBP4 (DIP) [PMID 23995757]; RBBP5 (IntAct/DIP) [PMID 23995757]; RBM14 (BioGRID) [PMID 35271311]; RBM39 (BioGRID) [PMID 28302793]; RC3H2 (BioGRID) [PMID 30209976]; RECQL4 (BioGRID) [PMID 29229926]; RELA (HPRD) [PMID 14743216]; RHOA (BioGRID) [PMID 35271311]; RNF113A (BioGRID) [PMID 35819319]; RNF2 (BioGRID) [PMID 24457600]; RNF43 (BioGRID) [PMID 35676246]; RPA1 (BioGRID) [PMID 24332808].
AKAP8 interacts with RPA2 (BioGRID) [PMID 24332808]; RPA3 (BioGRID) [PMID 24332808]; RPS6KA1 (IntAct) [PMID 22130794]; RUVBL1 (BioGRID) [PMID 26344197]; RUVBL2 (BioGRID) [PMID 26344197]; SATB2 (DIP) [PMID 23995757]; SCHIP1 (IntAct) [PMID 20195357]; SIRT6 (BioGRID) [PMID 34244565]; SMARCA1 (DIP) [PMID 23995757]; SMARCA5 (DIP) [PMID 23995757]; SMURF1 (BioGRID) [PMID 34662580]; SNRNP40 (BioGRID) [PMID 37689310]; SNRNP70 (BioGRID) [PMID 29802200]; SNRPA (BioGRID) [PMID 35271311]; SNRPB (BioGRID) [PMID 35271311]; SNRPC (BioGRID) [PMID 35271311]; SP100 (BioGRID) [PMID 31753913]; SP7 (IntAct/BioGRID) [PMID 35140242]; SSRP1 (BioGRID) [PMID 35271311]; STAG2 (BioGRID) [PMID 31010829]; STAU1 (BioGRID) [PMID 36232890]; TADA2A (BioGRID) [PMID 20508642]; TES (BioGRID) [PMID 28378594]; TFDP1 (IntAct/BioGRID) [PMID 27705803]; THRAP3 (BioGRID) [PMID 35831314].
AKAP8 interacts with TIPARP (BioGRID) [PMID 35439318]; TLE3 (BioGRID) [PMID 37689310]; TNIP2 (BioGRID) [PMID 27609421]; TOP1 (BioGRID) [PMID 35271311]; TRIM28 (BioGRID) [PMID 29955894, 36129980]; TRIM31 (BioGRID) [PMID 34650049]; TRIM37 (BioGRID) [PMID 32908313]; TRIM66 (BioGRID) [PMID 31753913]; TRIM67 (BioGRID) [PMID 36215168]; TUBB4B (BioGRID) [PMID 26344197]; UBE2O (BioGRID) [PMID 34921745]; VIRMA (BioGRID) [PMID 29507755]; VMA21 (BioGRID) [PMID 20360068]; WDR5 (IntAct/DIP) [PMID 23995757]; WRAP73 (IntAct) [PMID 26545777]; YBX1 (IntAct) [PMID 23986595]; YWHAB (IntAct/BioGRID) [PMID 36931259]; YWHAE (IntAct/BioGRID) [PMID 36931259]; YWHAG (IntAct/BioGRID) [PMID 36931259]; YWHAH (IntAct/BioGRID) [PMID 36931259]; YWHAZ (IntAct/BioGRID) [PMID 36931259]; ZMYND11 (BioGRID) [PMID 35705031]; ZNF462 (DIP) [PMID 23995757]; ZRANB1 (BioGRID) [PMID 35944360].